Transcription factor: ZBTB46 (zinc finger and BTB domain containing 46)
Species: Homo sapiens
Database: ChEA3 tissue library, circulatory
Content: genes co-expressed with the factor in samples of this tissue

Co-expressed genes (300):
CEP68, ST3GAL2, RAB3D, CTBP1, MEX3D, FBXO46, YPEL1, EPHB4, LDB2, MARCHF2, TMEM38A, USHBP1, GFOD1, ZDHHC24, KIF26A, FAM53B, ZNF346, SCARF1, MKNK2, RGS12, ZNF786, WSCD1, FMNL3, CTNNBIP1, PTCHD4,
ICA1, NXN, ZBTB18, SLC35E2A, SLC12A9, GIPC2, HOXA5, SOX12, PIK3C2B, SH3BP2, RUNX1T1, ASGR1, OSBP2, ARRB1, AP5S1, GIGYF1, CTNNB1, ZNF496, CASP10, RIN2, ANKRD13B, DUSP18, KAT8, THEM6, MMRN2,
BRF1, MYO5C, SCD5, CAND2, CADM4, PCDH19, AGFG2, HIP1, SHC2, CPNE5, JAG2, EXD3, FAM174B, CRACD, NEIL1, TGIF2, PRKAR1B, ARVCF, ZNF366, DEDD, ADCY4, BCAM, FLCN, RAPGEF5, WDR13,
VPS51, ZNF521, ZDHHC14, CCM2L, JUP, RAB26, RCC2, TAOK2, JMJD7-PLA2G4B, ZNF74, KANK3, ELMO1, CYYR1, TMEM150C, GFOD2, HIP1R, ARHGEF11, NOS1AP, EEF2K, MRI1, SFXN5, SIPA1, TIE1, DAB2IP, TAF8,
SHROOM2, GPR162, EFCC1, GDPD5, ARHGAP27, TDRP, CPPED1, THSD7A, PPP1R16B, SHE, PACS2, RP1-283E3.4, SEMA6C, MMP15, EBF4, LIX1L, TAMALIN, ZNF362, MAP3K11, VGLL4, NUDT3, PPM1F, TSPAN18, MVB12B, BMF,
ZNF500, RBM15B, TFPI, DNMT3A, C1orf226, CPNE2, MAP3K3, MID2, TRIM47, CCDC88C, NHSL1, CDS2, KRABD2, PPM1D, FRAT1, BRICD5, CDK9, ARHGAP28, MAZ, IRGQ, CIPC, CDH24, RNF144A, NINL, NDRG4,
TIPE1, SGSM2, PRDM11, FIGNL2, TLE2, RNF152, FCSK, MALL, TOB2, ZNF771, TRIM65, THSD1, CASKIN1, CASKIN2, NLK, AC009336.19, C2orf68, TSPAN9, FAM43A, PIGQ, ANKRD55, NUDT17, TUBGCP6, TDRD10, SUOX,
CIAO3, PRRG2, AIF1L, ACVRL1, USF1, MAST4, MLLT6, NUDT14, RAPGEF4, FAM78A, INTS3, MTMR9LP, RMND5A, MTHFR, PCDHGB6, NRARP, NOS3, ZNF740, COG8, HDAC5, ZNF764, RPH3AL, SHF, FAM171A2, ZNF276,
INKA1, GPR146, NARF, TCF3, ACSF3, KIAA1671, TRAF7, HOXA3, USP31, ZNF785, ZCCHC3, ARL15, SHROOM4, SNX22, TRIM5, SH3TC1, NBR2, DGKZ, NHSL2, CCDC85C, NOA1, RPUSD4, ZNF423, RALGAPA2, RILPL1,
FBXO44, SOX13, HOXD3, DGLUCY, DCHS1, TMC7, CALCRL, C17orf58, GTF3C5, SLC25A29, BTBD3, F11R, HOXA10, DEAF1, EHMT1, FAM124B, ZNF76, ASB16, ETV6, FEM1A, ORAI2, WWC3, ZC3HAV1L, EMCN, BRD3,
ATP5F1A, WDR90, SLC29A4, MIEF2, TSPAN15, CLEC14A, TSPYL3, HOXA6, CARD10, ICOSLG, YY1, ITPKB, PALD1, RASIP1, RHPN1, SOX4, STAP2, DDB2, DCUN1D3, FLI1, SEMA4C, ANKRD46, NPR1, HDAC4, SHANK3,
IL1RAPL1, ZNF608, TBC1D8, HSPA12B, LTB4R, MIR1915HG, ELK4, MARCKSL1, CPLX1, LYRM1, SLC45A3, C20orf204, PLD2, KCNN3, AGBL5, NFATC3, C1QTNF5, OPRL1, RP11-776A13.4, PCBP2, FUT1, IRF2BP2, SRPK3, DIP2A, CMIP
